protein O-linked glycosylation via xylose
Mus musculus, Gene Ontology annotations

A glycoprotein biosynthetic process starting with the covalent linkage of a xylose via a beta-glycosidic bond to the oxygen atom of a serine or a threonine side chain in a protein, which can be further elongated with the sequential addition of sugar units resulting in the formation of a protein O-linked glycan.

Identifier: GO:0180064
Parent terms: is a protein O-linked glycosylation
Child terms with annotated genes: heparan sulfate proteoglycan biosynthetic process (29); heparin proteoglycan biosynthetic process (10); chondroitin sulfate proteoglycan biosynthetic process (24); dermatan sulfate proteoglycan biosynthetic process (7)
Aspect: biological process
Evidence codes: IEA electronic annotation; ISO sequence orthology

Genes annotated directly (3):
- Poglut1 (protein O-glucosyltransferase 1): involved in, IEA; ISO
- Poglut2 (protein O-glucosyltransferase 2): involved in, IEA; ISO
- Poglut3 (protein O-glucosyltransferase 3): involved in, IEA; ISO

Further genes annotated to more specific terms (52):
Angpt1, B3galt6, B3gat1, B3gat2, B3gat3, Chpf, Chpf2, Chst11, Chst12, Chst13, Chst14, Chst3, Chst7, Chsy1, Chsy3, Csgalnact1, Csgalnact2, Cytl1, Dse, Ext1, Ext2, Extl1, Extl3, Galnt3, Glce,
Hs2st1, Hs3st1, Hs3st2, Hs3st3a1, Hs3st3b1, Hs3st4, Hs3st5, Hs3st6, Hs6st1, Hs6st2, Hs6st3, Igf1, Lipc, Ndst1, Ndst2, Ndst3, Ndst4, Pxylp1, Slc10a7, Slc35b2, Slc35d1, Slc35d2, Ugdh, Ust, Vangl2,
Xylt1, Xylt2
